Organism: Caenorhabditis elegans
Source: WormEnrichr library GO Biological Process AutoRIF Predicted zscore
Set type: genes predicted for the term from their co-expression with genes already linked to it

Genes (200):
aat-5, abts-3, ace-2, acy-1, acy-3, aex-3, apt-9, arcp-1, arrd-6, bam-2, bug-1, C06E7.2, C26D10.6, C34B4.3, C34F6.10, cal-4, camt-1, cca-1, ccb-1, ceh-18, cha-1, che-12, ckr-2, cla-1, clh-2,
clip-1, cpna-5, dep-1, dgk-5, DH11.5, dlk-1, dmsr-1, dmsr-8, dop-2, dop-3, dop-5, dyc-1, egl-15, egl-19, egl-8, exp-2, F10E7.9, F20D6.8, F21D12.3, F28E10.1, F32B5.6, F32B5.7, F46G10.2, F57C7.4, flp-13,
flp-14, flp-18, flp-19, flp-8, flp-9, frm-3, gar-2, gbb-2, gfrl-1, glr-5, gpa-7, gpcp-1, gpr-158, gsa-1, H01G02.3, H10E21.5, H11E01.3, hif-1, ilcr-1, inx-1, ist-1, jip-1, jnk-1, jph-1, K02A6.3,
K02F2.5, K05F1.6, K09E4.4, kcc-2, kcnl-1, kcnl-3, kin-1, kin-2, kin-36, klp-4, klu-1, kvs-1, let-756, lev-10, lgc-39, lgc-50, lim-9, lin-18, lin-2, lin-59, lron-5, M02E1.1, madd-4, marc-5, mec-1,
mec-9, mef-2, mfsd-6, mpz-1, nac-3, nca-2, ncr-1, ncx-4, nep-11, nep-21, nep-26, nfki-1, nhr-1, nlg-1, nlp-14, nlp-21, nlp-3, nlp-80, nlp-99, npr-28, nrx-1, nssp-70, pde-1, pde-4, pdf-1,
pdfr-1, pef-1, pes-7, pghm-1, pitp-1, plc-1, ptp-3, qui-1, R02F11.2, R13H4.5, R13H7.2, rbf-1, rga-6, rgs-6, rpm-1, rpy-1, sad-1, saeg-1, sbt-1, scd-2, seb-3, sem-4, ser-3, shk-1, shl-1,
sipa-1, slo-1, slo-2, snt-4, sol-1, sup-1, T06G6.3, T12A7.2, T13H5.1, T23F2.2, T28D6.4, T28D6.5, tag-180, tax-6, tent-5, tmc-1, tmem-132, tom-1, tpa-1, trk-1, twk-43, unc-1, unc-10, unc-103, unc-104,
unc-13, unc-14, unc-36, unc-41, unc-43, unc-49, unc-53, unc-58, unc-73, unc-77, unc-79, unc-80, unc-82, unc-9, VM106R.1, W05F2.7, wdfy-3, Y42A5A.1, Y73F8A.5, ZC190.4, ZC239.6, ZC443.4, ZC455.1, ZC581.9, ZK265.7

Set: dauer exit (GO:0043054)
